Organism: Xenopus laevis
Source: Gene Ontology annotations
Aspect: biological process
Evidence codes: ISS sequence or structural similarity

Genes annotated directly: acts upstream of or within, ISS (4):
rbmx.S, usp10.L, rc3h1.L, usp10.S

GO term: cellular response to interleukin-1
Any process that results in a change in state or activity of a cell (in terms of movement, secretion, enzyme production, gene expression, etc.) as a result of an interleukin-1 stimulus.
Identifier: GO:0071347
Synonyms: cellular response to IL-1
Parent terms: is a response to interleukin-1; is a cellular response to cytokine stimulus
